Organism: Homo sapiens
Source: miEAA, GO Annotations indirect mature

microRNAs (288):
hsa-miR-302a-3p hsa-miR-4692 hsa-miR-215-5p hsa-miR-888-3p hsa-miR-6499-3p hsa-miR-486-3p hsa-miR-18a-3p hsa-miR-548t-5p hsa-miR-6833-3p hsa-miR-520b-3p hsa-miR-520f-3p hsa-miR-373-3p hsa-miR-7106-5p hsa-miR-526b-5p hsa-miR-302b-3p hsa-miR-6732-5p hsa-miR-663b hsa-miR-3913-3p hsa-miR-6733-5p hsa-miR-526b-3p hsa-miR-8485 hsa-miR-3144-5p hsa-miR-25-3p hsa-miR-3135b hsa-miR-3153
hsa-miR-519e-3p hsa-miR-6835-5p hsa-miR-766-5p hsa-miR-367-3p hsa-miR-6878-3p hsa-miR-1-3p hsa-miR-7110-5p hsa-miR-4706 hsa-miR-3609 hsa-miR-627-3p hsa-miR-578 hsa-miR-4749-3p hsa-miR-5692c hsa-miR-301a-3p hsa-miR-512-3p hsa-miR-6893-5p hsa-miR-6791-3p hsa-miR-939-3p hsa-miR-4778-5p hsa-miR-6715b-5p hsa-miR-330-5p hsa-miR-6832-3p hsa-miR-4766-5p hsa-let-7g-3p hsa-miR-6851-5p
hsa-miR-363-5p hsa-miR-548at-3p hsa-miR-6769b-3p hsa-miR-335-5p hsa-let-7i-3p hsa-miR-4781-5p hsa-miR-7515 hsa-miR-4707-3p hsa-miR-106b-5p hsa-miR-552-5p hsa-miR-296-3p hsa-miR-548c-3p hsa-miR-3176 hsa-miR-455-3p hsa-miR-548ay-3p hsa-let-7b-5p hsa-miR-6855-3p hsa-miR-5692b hsa-miR-6847-5p hsa-miR-6752-5p hsa-miR-33b-3p hsa-miR-1229-5p hsa-miR-329-3p hsa-miR-4652-5p hsa-miR-4447
hsa-miR-1228-5p hsa-miR-7155-5p hsa-miR-570-3p hsa-miR-4757-5p hsa-miR-6742-3p hsa-miR-5695 hsa-miR-362-3p hsa-miR-4651 hsa-miR-608 hsa-miR-6719-3p hsa-miR-519a-3p hsa-miR-6069 hsa-miR-519d-3p hsa-miR-4796-3p hsa-miR-6769a-5p hsa-miR-6765-3p hsa-miR-147a hsa-miR-5589-3p hsa-miR-3613-3p hsa-miR-4257 hsa-miR-8065 hsa-miR-3692-5p hsa-miR-192-5p hsa-miR-4685-3p hsa-miR-302e
hsa-miR-302c-3p hsa-miR-20a-5p hsa-miR-520e-3p hsa-miR-17-5p hsa-miR-6739-5p hsa-miR-454-3p hsa-miR-6134 hsa-miR-361-3p hsa-miR-363-3p hsa-miR-582-5p hsa-miR-1226-3p hsa-miR-6766-5p hsa-miR-4639-5p hsa-miR-6836-3p hsa-miR-4438 hsa-miR-4269 hsa-miR-624-3p hsa-miR-3132 hsa-miR-6783-3p hsa-miR-625-3p hsa-miR-4514 hsa-miR-4473 hsa-miR-6748-5p hsa-miR-874-5p hsa-miR-548aa
hsa-miR-6074 hsa-miR-3191-3p hsa-miR-4517 hsa-miR-582-3p hsa-miR-3136-5p hsa-miR-92a-3p hsa-miR-3622b-3p hsa-miR-92b-3p hsa-miR-4287 hsa-miR-4649-5p hsa-miR-7108-3p hsa-miR-4448 hsa-miR-4753-3p hsa-miR-3941 hsa-miR-4267 hsa-miR-491-5p hsa-miR-514a-3p hsa-miR-6805-3p hsa-miR-4801 hsa-miR-1293 hsa-miR-15a-3p hsa-miR-302d-3p hsa-miR-210-3p hsa-miR-6736-3p hsa-miR-520c-3p
hsa-miR-5580-3p hsa-miR-6721-5p hsa-miR-6873-3p hsa-miR-513a-3p hsa-miR-20b-5p hsa-miR-16-5p hsa-miR-6867-5p hsa-miR-514b-3p hsa-miR-197-5p hsa-miR-1277-5p hsa-miR-6729-5p hsa-miR-15b-5p hsa-miR-129-1-3p hsa-miR-4731-3p hsa-miR-6728-3p hsa-miR-4295 hsa-miR-203a-3p hsa-miR-6818-5p hsa-miR-7-1-3p hsa-miR-124-3p hsa-miR-4529-5p hsa-miR-548as-3p hsa-miR-4472 hsa-miR-4793-5p hsa-miR-4768-5p
hsa-miR-93-5p hsa-miR-7974 hsa-miR-7-2-3p hsa-miR-3145-5p hsa-miR-326 hsa-miR-3936 hsa-miR-942-5p hsa-miR-3183 hsa-miR-6825-5p hsa-miR-940 hsa-miR-3622a-3p hsa-miR-489-3p hsa-miR-4483 hsa-miR-493-3p hsa-miR-943 hsa-miR-6751-5p hsa-miR-103a-3p hsa-miR-4700-5p hsa-miR-520a-3p hsa-miR-26b-5p hsa-miR-4433a-5p hsa-miR-1250-3p hsa-miR-5691 hsa-miR-137-3p hsa-miR-8089
hsa-miR-369-3p hsa-miR-4747-3p hsa-miR-338-3p hsa-miR-6745 hsa-miR-130a-3p hsa-miR-513c-3p hsa-miR-3907 hsa-miR-5704 hsa-miR-6871-5p hsa-miR-548az-5p hsa-miR-6809-3p hsa-miR-519c-3p hsa-miR-5583-3p hsa-miR-6776-3p hsa-miR-130b-3p hsa-miR-92a-2-5p hsa-miR-548t-3p hsa-miR-6817-3p hsa-miR-32-5p hsa-miR-3922-3p hsa-miR-195-3p hsa-miR-7850-5p hsa-miR-7110-3p hsa-miR-320a-3p hsa-miR-4668-5p
hsa-miR-6759-3p hsa-miR-181a-2-3p hsa-miR-6845-3p hsa-miR-6807-5p hsa-miR-4717-5p hsa-miR-6778-3p hsa-miR-6808-5p hsa-miR-190a-3p hsa-miR-4667-5p hsa-miR-520d-3p hsa-miR-1287-5p hsa-miR-637 hsa-miR-5003-5p hsa-miR-1343-3p hsa-miR-3924 hsa-miR-374a-5p hsa-miR-374b-5p hsa-miR-6769b-5p hsa-miR-3689d hsa-miR-6756-5p hsa-miR-139-3p hsa-miR-4696 hsa-miR-6516-5p hsa-miR-129-2-3p hsa-miR-3194-3p
hsa-miR-7108-5p hsa-miR-603 hsa-miR-548ap-3p hsa-miR-153-5p hsa-miR-6505-5p hsa-miR-4439 hsa-miR-6810-5p hsa-miR-410-3p hsa-miR-4723-3p hsa-miR-136-5p hsa-miR-195-5p hsa-miR-6842-5p hsa-miR-6744-3p hsa-miR-4286 hsa-miR-3179 hsa-miR-3606-3p hsa-miR-5011-5p hsa-miR-6803-5p hsa-miR-3666 hsa-miR-19a-3p hsa-miR-6829-3p hsa-miR-548ah-5p hsa-miR-6799-5p hsa-miR-3117-5p hsa-miR-1247-3p
hsa-miR-1295b-3p hsa-miR-106a-5p hsa-miR-519b-3p hsa-miR-574-5p hsa-miR-372-3p hsa-miR-301b-3p hsa-miR-6857-3p hsa-miR-6892-3p hsa-miR-4513 hsa-let-7a-2-3p hsa-miR-515-3p hsa-miR-1305 hsa-miR-6864-5p

microRNA set: neuronal cell body membrane (GO:0032809)
